Organism: Homo sapiens
Source: ChEA3 tissue library, colon
Content: genes co-expressed with the factor in samples of this tissue

Co-expressed genes (300):
ARCN1, RPAP1, SMG7, CAPN2, ERG28, VAMP3, AREL1, TOR1A, GNAS, GINM1, GLG1, IFNLR1, ANKRD52, SCAF4, PVR, PLBD2, EMC7, UNC50, SH2D5, KCTD2, TRIM25, SH3GL1, PXN, PSMB5, TMEM63B,
TMX2-CTNND1, UBE2R2, DYNLT3, RAB6A, ATG13, GBF1, SLC25A43, ARPC2, PPP1R13L, RNF121, FAF2, BCL9L, PPP1CA, MAN2B2, C11orf24, RAB14, PATL1, IGF2BP2, MAFG, TAF4, PLOD1, GNB1, ZNF132, PFKP, ASPH,
SLC6A16, GSK3A, SMG6, FNTB, RAI1, VPS33B, DPCD, PDIA5, UBE2Z, WDR44, ABCC1, PLIN3, CDIP1, ABHD4, PTPN23, B4GALT5, ERCC3, AC096664.1, PPY, CASKIN2, SLC35B1, TMED9, ZBTB49, CALM3, MTCO1P15,
MED10, LRPAP1, TBC1D22B, NDUFB4P1, TAF12, PLD2, SUFU, SGSH, TMEM35B, SNAP23P1, AGPAT1, BLCAP, PEDS1-UBE2V1, ANKRD39, SCAMP3, IL31RA, RAB11A, AHDC1, TPD52L2, ASAP1, CD276, PCYOX1L, KRT8P50, RAB8A, USP27X,
NFIC, HCCS, WASF2, ACVR1, CALR, CD59, POLR2A, CARM1, RRAS2, TXNDC12, COX7A2, UBE2H, RGS20, SPRED2, RNF182, POM121C, RHBDF1, BPGM, UTP3, MORC2, GSK3B, ADAM9, GATAD2B, MYRF, ITPR3,
BCORL1, B4GALT2, TXNP7, PPP6C, POM121, NRSN2, TMEM184B, MARCHF4, C5orf15, DIAPH1, VAPA, PI4K2A, STARD3, ANKRD11, ANXA2P2, SMARCD1, UBA3, NACC1, CRYBG2, GRINA, PARS2, NIPA1, WWC2, MAMLD1, SMNDC1,
DUSP7, MED8, CFAP46, CTSA, RPS15AP6, RAB11FIP5, GPR108, TOR1B, RAB7B, MED24, XYLT2, TNFAIP1, EXOC7, CNFN, MANBAL, ANKHD1-EIF4EBP3, TMEM234, RP11-122G18.7, ARL14EPL, ZNF592, SNX9, TXNDC9, PI4KB, RP11-428P16.2, CDR2L,
VAV2, OCIAD2, MYL12B, LRRC47, NALF1, YKT6, TRAM2, CYP2S1, STT3A, TFF3, SLC41A1, EDEM2, ASB1, PNMA1, NLRX1, PIP5KL1, FXR2, ADAMTSL5, UXS1, TOP1, SELENOT, RANP4, TJP1, LDOC1, MTCO2P12,
RGS4, TTC31, ATN1, BAZ2A, POFUT2, TLCD3A, RAB17, PTK2, KRT18P34, TBL2, SCGB2A1, TZMP1, RP11-16L9.1, LASP1, CBL, POLR2L, STX16, IGSF3, TPBG, CNIH1, MED31, GTF2IP23, LSM14A, RP11-451F20.1, MYOF,
AZIN1, DORIP1, SKI, ARL8A, ATXN2L, ANXA5, GAPDHP40, AHCYL1, GFY, SPRY3, GBA1, MED1, SPATC1L, RPL15P18, ABRAXAS2, TRBV9, NKX3-1, RP11-567M21.3, MAP4K4, ASAP2, NUDT8, EMC1, GJB5, COLGALT1, POTEJ,
CYB5R1, ECE1, ATP11A, IGFALS, GANAB, YWHAZP4, TMEM115, CNOT3, LDLRAD3, RAI14, ERRFI1, NDUFC1, FKBP1A, ANKS6, RP11-111K18.1, GAPDHP63, P4HB, CERS2, PDCD2L, YBX1P1, GPR107, ABHD14A, SRCAP, GALK1, RGL3,
AK2, KSR1, PYCR2, AP3D1, FKBP7, IGF2BP3, AC108479.2, MAP4, PABPC1, GSTP1, AKAP12, ATG4A, ATP13A2, ADNP, ATP2A2, CDH26, NDST1, ZDHHC8, DRG2, RP3-417G15.1, HNRNPL, SLC10A4, SCRN1, SLC25A29, RPSAP18

Transcription factor: SMAD3 (SMAD family member 3)
